Organism: Mus musculus
Source: miEAA, GO Annotations indirect mature

microRNAs (30):
mmu-let-7b-5p, mmu-miR-124-3p, mmu-miR-15a-5p, mmu-miR-181a-5p, mmu-miR-190a-5p, mmu-miR-19b-3p, mmu-miR-1a-3p, mmu-miR-206-3p, mmu-miR-218-5p, mmu-miR-22-5p, mmu-miR-222-3p, mmu-miR-30e-5p, mmu-miR-324-3p, mmu-miR-329-3p, mmu-miR-335-3p, mmu-miR-340-5p, mmu-miR-34a-5p, mmu-miR-34b-5p, mmu-miR-34c-5p, mmu-miR-362-3p, mmu-miR-374c-5p, mmu-miR-381-3p, mmu-miR-425-5p, mmu-miR-466f-3p, mmu-miR-466i-3p,
mmu-miR-466q, mmu-miR-539-3p, mmu-miR-541-5p, mmu-miR-7b-5p, mmu-miR-9-5p

microRNA set: cell-cell contact zone (GO:0044291)
